BRS3
Homo sapiens, miEAA, miRTarBase mature

microRNAs (7):
hsa-miR-3667-3p hsa-miR-556-3p hsa-miR-617 hsa-miR-6504-3p hsa-miR-6505-3p hsa-miR-6734-3p hsa-miR-6868-3p
